Transcription factor: ZNF726 (zinc finger protein 726)
Species: Homo sapiens
Database: ChEA3 tissue library, lung
Content: genes co-expressed with the factor in samples of this tissue

Co-expressed genes (300):
PDE6A, ZNF788P, CTD-2554C21.2, STRC, AC008072.1, ZNF826P, ZNF813, AC073333.1, KIR3DX1, SLC22A20P, GYG2P1, C12orf60, MCF2L2, NANOG, HAMP, MPPED2, ZNF681, TBC1D32, ZNF665, RP1-274L7.4, IQCF3, ABHD12B, RP11-74M13.4, RP11-226E21.4, AC004813.1,
TCF23, RP11-308D16.2, MYO15A, ZNF568, RP11-307A17.2, RP11-231P20.2, SLC24A2, FAM221A, RP11-402K9.1, RP11-169L17.3, ZNF793, ZNF529, ZNF506, KIAA2012, ACSM2B, CYB5R5, PACRGL, C2orf81, RP11-526A4.1, CRYBB2P1, FAM9B, ZNF519, SPRYD4, TRIM73, RP5-1000K24.2,
SFXN2, ZNF626, FRRS1L, REDIC1, EYS, CFAP92, RGMA, SPATA33, RP1L1, KCNB1, KIF6, HERC2P5, TRPV3, ZNF714, AC009060.1, XKR9, HERC2P8, PPP5D1P, TPH2, PCDHA4, GABRG3, TTC7B, CCDC169, SKINT1L, RP5-1063M23.3,
OPRM1, NIBAN3, OR4A14P, TSSC2, RPS6KA5, GSG1, ZNF773, MTRFR, AP002962.1, DYNAP, OR7E94P, TECRL, ZBTB8B, EPPIN, SPC25, LINC00680, ACSM2A, GLIPR1L2, CA5A, RP11-153M7.3, DLEU1, RP11-192H23.4, DNAH8, HYKK, RPL3L,
ZKSCAN3, MED9, C4BPB, SYCP1, EFCAB11, C4orf36, L2HGDH, ZNF493, MGAT4C, CYP2E1, SHC4, SLC22A25, UTS2B, GADL1, NXNL2, GALR1, FAM47E, LRRTM4, IGFL4, RAD51D, PATE4, INO80C, ZNF670-ZNF695, KLHL33, MS4A4E,
RP11-9J18.1, HTN3, ZNF385C, LDHAL6CP, CCDC122, RP1-76C18.1, ALG11, MYLK3, GTF2IP13, PGBD2, RDH16, TMEM236, ZNF562, SLC14A2, ACOT11, RP11-10O17.1, ZNF383, ZAN, DPY19L2P2, SLC35E3, TRUB2, AC008565.1, HTN1, UNC80, C15orf40,
CHP2, COL28A1, MYT1L, TMEM182, SLC27A5, DUX4L26, CACNB4, SLC13A5, CCDC148, NDUFA9, GNRHR2, ZNF571, ANKRD20A8P, PGM5P2, ASB3, ANKRD20A3P, LINC02898, CEP43, RGSL1, ZNF667, ZNF429, ZNF556, MAB21L3, TPTE2P2, ORC4,
OPRD1, HHLA1, HELB, AL023806.1, PLEKHD1, ZC3H11D, GVQW1, RP11-455G16.1, EFCAB3, TEX9, TCP10L3, KCNG4, SLC2A5, TBC1D29P, NQO2, FBXO24, WDR97, MTO1, RP11-47I22.4, ZSCAN30, TMC2, YAF2, RP11-536C10.3, EML6, EFCAB6,
ASPA, METTL21A, OR7D2, YWHAQP5, CECR7, BBS5, POTEC, HINFP, RP11-484L7.2, ZNF345, ZNF675, UGT8, TMEM212, OR11A1, XKR4, ZNF677, LRTM3, A1BG, SULT1C5P, CCDC125, RPS6KL1, REXO1L1P, CFAP97D1, METTL8, MROH7,
SRD5A1, ANKRD30BP2, SERPINA10, CYB5R4, PUS7L, NEGR1, CDC27P3, OPHN1, HTRA4, SLCO1A2, ELOC, TPTEP1, ADH4, ZNF480, SCART1, USH2A, SMG1P7, LPA, CMSS1, NOS1, LCLAT1, LRRC57, CT476828.20, FAM228B, CES3,
SPATA6L, CYP46A1, ZNF674, CFAP69, ZNF850, EPS15P1, SLC38A9, C2CD3, KCNK6, CYP3A5, FGF13, RP11-646I6.3, CTC-281F24.3, ATP10B, ZNF471, CYSLTR1, FOXD4L5, SCN10A, HRG, ZNF396, STK33, IGHVII-30-43, SULT1B1, SLC22A8, METTL6,
CFAP54, CCDC30, ZFP14, GFOD2, ZNF445, THAP6, SPINK9, GABPB2, SPP2, TYRO3, ADAMTSL3, PKD1L2, FAM90A24, ZDHHC15, TCTN1, CCDC150, ZNF766, PARP15, TAF8, TCAF2, ANKLE1, CT476828.21, CT476828.5, CCDC90B, DNM1P46
